Kufor-Rakeb syndrome
Rattus norvegicus, Alliance of Genome Resources disease annotations

An early-onset Parkinson's disease that is characterized by supranuclear gaze palsy, spasticity, and dementia and has material basis in homozygous or compound heterozygous mutation in the ATP13A2 gene, which encodes a lysosomal type 5 ATPase, on chromosome 1p36.

Identifier: DOID:0060556
Synonyms: autosomal recessive Parkinson's disease 9, juvenile-onset; autosomal recessive Parkinson disease 9; autosomal recessive Parkinson disease 9, juvenile onset; KRPPD; KRS; pallidopyramidal degeneration with supranuclear upgaze paresis and dementia
Parent terms: is a autosomal recessive disease; is a early-onset Parkinson's disease; is a syndrome
Evidence codes: IEA electronic annotation

Associated genes (4):
- Atp13a3 (ATPase 13A3): implicated via orthology, IEA based on YPK9 (Sce), anne (Dme)
- Atp13a4 (ATPase 13A4): implicated via orthology, IEA based on YPK9 (Sce), anne (Dme)
- Atp13a2 (ATPase cation transporting 13A2): implicated via orthology, IEA based on ATP13A2 (Hsa), Atp13a2 (Mmu), YPK9 (Sce)
- Atp13a5 (ATPase 13A5): implicated via orthology, IEA based on YPK9 (Sce), anne (Dme)
